# resistance to chemicals: decreased (sulfuric acid)

Organism: Saccharomyces cerevisiae S288C
Source: Saccharomyces Genome Database phenotype annotations

Genes whose perturbation gives this phenotype (131):
- PMP3 (Pmp3p): null, systematic mutation set, increased sensitivity to the lowest observed adverse effect level (LOAEL) of H2SO4 relative to wt PMID:32670247
- DOA4 (ubiquitin-specific protease DOA4): null, systematic mutation set, increased sensitivity to the lowest observed adverse effect level (LOAEL) of H2SO4 relative to wt PMID:32670247
- VMA7 (H(+)-transporting V1 sector ATPase subunit F): null, systematic mutation set, increased sensitivity to the IC25 concentration of H2SO4 relative to wt PMID:32670247
- TAF14 (TATA-binding protein-associated factor TAF14): null, systematic mutation set, increased sensitivity to the lowest observed adverse effect level (LOAEL) of H2SO4 relative to wt PMID:32670247
- SAC3 (Sac3p): null, systematic mutation set, increased sensitivity to the IC25 concentration of H2SO4 relative to wt PMID:32670247
- IES2 (Ies2p): null, systematic mutation set, increased sensitivity to the IC25 concentration of H2SO4 relative to wt PMID:32670247
- AQR1 (Aqr1p): null, systematic mutation set, increased sensitivity to the lowest observed adverse effect level (LOAEL) of H2SO4 relative to wt PMID:32670247
- VPS15 (ubiquitin-binding serine/threonine protein kinase VPS15): null, systematic mutation set, increased sensitivity to the IC25 concentration of H2SO4 relative to wt PMID:32670247
- PEP3 (tethering complex subunit PEP3): null, systematic mutation set, increased sensitivity to the lowest observed adverse effect level (LOAEL) of H2SO4 relative to wt PMID:32670247
- GAS1 (1,3-beta-glucanosyltransferase GAS1): null, systematic mutation set, increased sensitivity to the lowest observed adverse effect level (LOAEL) of H2SO4 relative to wt PMID:32670247
- BUD25 (Bud25p): null, systematic mutation set, increased sensitivity to the IC25 concentration of H2SO4 relative to wt PMID:32670247
- VPS25 (ESCRT-II subunit protein VPS25): null, systematic mutation set, increased sensitivity to the lowest observed adverse effect level (LOAEL) of H2SO4 relative to wt PMID:32670247
- VPS1 (dynamin-like GTPase VPS1): null, systematic mutation set, increased sensitivity to the IC25 concentration of H2SO4 relative to wt PMID:32670247
- HOG1 (mitogen-activated protein kinase HOG1): null, systematic mutation set, increased sensitivity to the lowest observed adverse effect level (LOAEL) of H2SO4 relative to wt PMID:32670247
- ZWF1 (glucose-6-phosphate dehydrogenase): null, systematic mutation set, increased sensitivity to the lowest observed adverse effect level (LOAEL) of H2SO4 relative to wt PMID:32670247
- VPH2 (Vph2p): null, systematic mutation set, increased sensitivity to the IC25 concentration of H2SO4 relative to wt PMID:32670247
- COX18 (membrane insertase COX18): null, systematic mutation set, increased sensitivity to the IC25 concentration of H2SO4 relative to wt PMID:32670247
- CDC50 (aminophospholipid translocase regulatory protein CDC50): null, systematic mutation set, increased sensitivity to the lowest observed adverse effect level (LOAEL) of H2SO4 relative to wt PMID:32670247
- MID1 (Mid1p): null, systematic mutation set, increased sensitivity to the lowest observed adverse effect level (LOAEL) of H2SO4 relative to wt PMID:32670247
- CLC1 (clathrin light chain CLC1): null, systematic mutation set, increased sensitivity to the lowest observed adverse effect level (LOAEL) of H2SO4 relative to wt PMID:32670247
- VPS20 (ESCRT-III subunit protein VPS20): null, systematic mutation set, increased sensitivity to the IC25 concentration of H2SO4 relative to wt PMID:32670247
- POP2 (CCR4-NOT core DEDD family RNase subunit POP2): null, systematic mutation set, increased sensitivity to the lowest observed adverse effect level (LOAEL) of H2SO4 relative to wt PMID:32670247
- CYC3 (holocytochrome c synthase CYC3): null, systematic mutation set, increased sensitivity to the lowest observed adverse effect level (LOAEL) of H2SO4 relative to wt PMID:32670247
- BRO1 (Bro1p): null, systematic mutation set, increased sensitivity to the lowest observed adverse effect level (LOAEL) of H2SO4 relative to wt PMID:32670247
- KCS1 (inositol polyphosphate kinase KCS1): null, systematic mutation set, increased sensitivity to the IC25 concentration of H2SO4 relative to wt PMID:32670247
- YGP1 (Ygp1p): null, systematic mutation set, increased sensitivity to the lowest observed adverse effect level (LOAEL) of H2SO4 relative to wt PMID:32670247
- SIT4 (type 2A-related serine/threonine-protein phosphatase SIT4): null, systematic mutation set, increased sensitivity to the IC25 concentration of H2SO4 relative to wt PMID:32670247
- HFI1 (Hfi1p): null, systematic mutation set, increased sensitivity to the IC25 concentration of H2SO4 relative to wt PMID:32670247
- BCK1 (mitogen-activated protein kinase kinase kinase BCK1): null, systematic mutation set, increased sensitivity to the IC25 concentration of H2SO4 relative to wt PMID:32670247
- HTL1 (Htl1p): null, systematic mutation set, increased sensitivity to the lowest observed adverse effect level (LOAEL) of H2SO4 relative to wt PMID:32670247
- RSM27 (mitochondrial 37S ribosomal protein mS33 RSM27): null, systematic mutation set, increased sensitivity to the lowest observed adverse effect level (LOAEL) of H2SO4 relative to wt PMID:32670247
- HAP3 (Hap3p): null, systematic mutation set, increased sensitivity to the lowest observed adverse effect level (LOAEL) of H2SO4 relative to wt PMID:32670247
- YGR035W-A (uncharacterized protein): null, systematic mutation set, increased sensitivity to the lowest observed adverse effect level (LOAEL) of H2SO4 relative to wt PMID:32670247
- OCH1 (initiation-specific alpha-1,6-mannosyltransferase): null, systematic mutation set, increased sensitivity to the lowest observed adverse effect level (LOAEL) of H2SO4 relative to wt PMID:32670247
- FYV6 (Fyv6p): null, systematic mutation set, increased sensitivity to the lowest observed adverse effect level (LOAEL) of H2SO4 relative to wt PMID:32670247
- TPD3 (protein phosphatase 2A structural subunit TPD3): null, systematic mutation set, increased sensitivity to the IC25 concentration of H2SO4 relative to wt PMID:32670247
- GET2 (GET complex subunit GET2): null, systematic mutation set, increased sensitivity to the IC25 concentration of H2SO4 relative to wt PMID:32670247
- ARO1 (pentafunctional protein ARO1p): null, systematic mutation set, increased sensitivity to the IC25 concentration of H2SO4 relative to wt PMID:32670247
- COX10 (protoheme IX farnesyltransferase): null, systematic mutation set, increased sensitivity to the lowest observed adverse effect level (LOAEL) of H2SO4 relative to wt PMID:32670247
- IMP2 (endopeptidase catalytic subunit): null, systematic mutation set, increased sensitivity to the lowest observed adverse effect level (LOAEL) of H2SO4 relative to wt PMID:32670247
- PRS3 (ribose phosphate diphosphokinase subunit PRS3): null, systematic mutation set, increased sensitivity to the lowest observed adverse effect level (LOAEL) of H2SO4 relative to wt PMID:32670247
- GEM1 (ERMES complex Ca(2+)-binding regulatory GTPase GEM1): null, systematic mutation set, increased sensitivity to the lowest observed adverse effect level (LOAEL) of H2SO4 relative to wt PMID:32670247
- GUP1 (O-acyltransferase): null, systematic mutation set, increased sensitivity to the lowest observed adverse effect level (LOAEL) of H2SO4 relative to wt PMID:32670247
- MSH1 (mismatch repair ATPase MSH1): null, systematic mutation set, increased sensitivity to the lowest observed adverse effect level (LOAEL) of H2SO4 relative to wt PMID:32670247
- CHC1 (clathrin heavy chain): null, systematic mutation set, increased sensitivity to the lowest observed adverse effect level (LOAEL) of H2SO4 relative to wt PMID:32670247
- VMA8 (H(+)-transporting V1 sector ATPase subunit D): null, systematic mutation set, increased sensitivity to the IC25 concentration of H2SO4 relative to wt PMID:32670247
- SNF8 (ESCRT-II subunit protein SNF8): null, systematic mutation set, increased sensitivity to the lowest observed adverse effect level (LOAEL) of H2SO4 relative to wt PMID:32670247
- SKY1 (serine/threonine protein kinase SKY1): null, systematic mutation set, increased sensitivity to the IC25 concentration of H2SO4 relative to wt PMID:32670247
- ARO2 (bifunctional chorismate synthase/riboflavin reductase): null, systematic mutation set, increased sensitivity to the IC25 concentration of H2SO4 relative to wt PMID:32670247
- VPS5 (sorting nexin 1): null, systematic mutation set, increased sensitivity to the IC25 concentration of H2SO4 relative to wt PMID:32670247
- SWF1 (palmitoyltransferase SWF1): null, systematic mutation set, increased sensitivity to the IC25 concentration of H2SO4 relative to wt PMID:32670247
- CYT2 (cytochrome c1 heme lyase CYT2): null, systematic mutation set, increased sensitivity to the IC25 concentration of H2SO4 relative to wt PMID:32670247
- SCW10 (putative family 17 glucosidase): null, systematic mutation set, increased sensitivity to the lowest observed adverse effect level (LOAEL) of H2SO4 relative to wt PMID:32670247
- COG1 (Golgi transport complex subunit COG1): null, systematic mutation set, increased sensitivity to the lowest observed adverse effect level (LOAEL) of H2SO4 relative to wt PMID:32670247
- BOL2 (Bol2p): null, systematic mutation set, increased sensitivity to the IC25 concentration of H2SO4 relative to wt PMID:32670247
- MOT2 (CCR4-NOT core ubiquitin-protein ligase subunit MOT2): null, systematic mutation set, increased sensitivity to the lowest observed adverse effect level (LOAEL) of H2SO4 relative to wt PMID:32670247
- YGL007C-A (uncharacterized protein): null, systematic mutation set, increased sensitivity to the IC25 concentration of H2SO4 relative to wt PMID:32670247
- VMA10 (H(+)-transporting V1 sector ATPase subunit G): null, systematic mutation set, increased sensitivity to the lowest observed adverse effect level (LOAEL) of H2SO4 relative to wt PMID:32670247
- VPS27 (ESCRT-0 subunit protein VPS27): null, systematic mutation set, increased sensitivity to the lowest observed adverse effect level (LOAEL) of H2SO4 relative to wt PMID:32670247
- GON7 (chromatin DNA-binding EKC/KEOPS complex subunit GON7): null, systematic mutation set, increased sensitivity to the lowest observed adverse effect level (LOAEL) of H2SO4 relative to wt PMID:32670247
- DID4 (ESCRT-III subunit protein DID4): null, systematic mutation set, increased sensitivity to the IC25 concentration of H2SO4 relative to wt PMID:32670247
- SIN3 (transcriptional regulator SIN3): null, systematic mutation set, increased sensitivity to the IC25 concentration of H2SO4 relative to wt PMID:32670247
- AGP2 (Agp2p): null, systematic mutation set, increased sensitivity to the lowest observed adverse effect level (LOAEL) of H2SO4 relative to wt PMID:32670247
- CSF1 (Csf1p): null, systematic mutation set, increased sensitivity to the lowest observed adverse effect level (LOAEL) of H2SO4 relative to wt PMID:32670247
- SHU2 (Shu2p): null, systematic mutation set, increased sensitivity to the lowest observed adverse effect level (LOAEL) of H2SO4 relative to wt PMID:32670247
- BEM1 (phosphatidylinositol-3-phosphate-binding protein BEM1): null, systematic mutation set, increased sensitivity to the lowest observed adverse effect level (LOAEL) of H2SO4 relative to wt PMID:32670247
- BUD23 (18S rRNA (guanine1575-N7)-methyltransferase): null, systematic mutation set, increased sensitivity to the IC25 concentration of H2SO4 relative to wt PMID:32670247
- RRG9 (mitochondrial ribosome assembly protein RRG9): null, systematic mutation set, increased sensitivity to the IC25 concentration of H2SO4 relative to wt PMID:32670247
- VPS69 (Dubious open reading frame; unlikely to encode a functional protein, based on available experimental and comparative sequence data; not conserved in closely related Saccharomyces species; 85% of ORF overlaps the verified gene SRP54; deletion causes a vacuolar protein sorting defect): null, systematic mutation set, increased sensitivity to the IC25 concentration of H2SO4 relative to wt PMID:32670247
- VPS53 (Vps53p): null, systematic mutation set, increased sensitivity to the IC25 concentration of H2SO4 relative to wt PMID:32670247
- ATP7 (F1F0 ATP synthase subunit d): null, systematic mutation set, increased sensitivity to the IC25 concentration of H2SO4 relative to wt PMID:32670247
- SLA1 (cytoskeletal protein-binding protein SLA1): null, systematic mutation set, increased sensitivity to the lowest observed adverse effect level (LOAEL) of H2SO4 relative to wt PMID:32670247
- MRPL40 (mitochondrial 54S ribosomal protein uL24m MRPL40): null, systematic mutation set, increased sensitivity to the lowest observed adverse effect level (LOAEL) of H2SO4 relative to wt PMID:32670247
- RRG7 (Rrg7p): null, systematic mutation set, increased sensitivity to the IC25 concentration of H2SO4 relative to wt PMID:32670247
- HUR1 (Hur1p): null, systematic mutation set, increased sensitivity to the lowest observed adverse effect level (LOAEL) of H2SO4 relative to wt PMID:32670247
- CDC40 (Cdc40p): null, systematic mutation set, increased sensitivity to the lowest observed adverse effect level (LOAEL) of H2SO4 relative to wt PMID:32670247
- COX23 (Cox23p): null, systematic mutation set, increased sensitivity to the lowest observed adverse effect level (LOAEL) of H2SO4 relative to wt PMID:32670247
- PMR1 (Ca(2+)/Mn(2+)-transporting P-type ATPase PMR1): null, systematic mutation set, increased sensitivity to the lowest observed adverse effect level (LOAEL) of H2SO4 relative to wt PMID:32670247
- CCH1 (calcium channel protein CCH1): null, systematic mutation set, increased sensitivity to the IC25 concentration of H2SO4 relative to wt PMID:32670247
- SNF7 (ESCRT-III subunit protein SNF7): null, systematic mutation set, increased sensitivity to the lowest observed adverse effect level (LOAEL) of H2SO4 relative to wt PMID:32670247
- AFG3 (AAA family ATPase AFG3): null, systematic mutation set, increased sensitivity to the lowest observed adverse effect level (LOAEL) of H2SO4 relative to wt PMID:32670247
- VPS4 (AAA family ATPase VPS4): null, systematic mutation set, increased sensitivity to the lowest observed adverse effect level (LOAEL) of H2SO4 relative to wt PMID:32670247
- MRP21 (mitochondrial 37S ribosomal protein bS21m MRP21): null, systematic mutation set, increased sensitivity to the lowest observed adverse effect level (LOAEL) of H2SO4 relative to wt PMID:32670247
- VPS16 (tethering complex subunit VPS16): null, systematic mutation set, increased sensitivity to the lowest observed adverse effect level (LOAEL) of H2SO4 relative to wt PMID:32670247
- VMA3 (H(+)-transporting V0 sector ATPase subunit c): null, systematic mutation set, increased sensitivity to the lowest observed adverse effect level (LOAEL) of H2SO4 relative to wt PMID:32670247
- PKR1 (Pkr1p): null, systematic mutation set, increased sensitivity to the IC25 concentration of H2SO4 relative to wt PMID:32670247
- VMA13 (H(+)-transporting V1 sector ATPase subunit H): null, systematic mutation set, increased sensitivity to the lowest observed adverse effect level (LOAEL) of H2SO4 relative to wt PMID:32670247
- YKL118W: null, systematic mutation set, increased sensitivity to the IC25 concentration of H2SO4 relative to wt PMID:32670247
- VMA22 (Vma22p): null, systematic mutation set, increased sensitivity to the IC25 concentration of H2SO4 relative to wt PMID:32670247
- PDE2 (3',5'-cyclic-nucleotide phosphodiesterase PDE2): null, systematic mutation set, increased sensitivity to the lowest observed adverse effect level (LOAEL) of H2SO4 relative to wt PMID:32670247
- VPS54 (Vps54p): null, systematic mutation set, increased sensitivity to the IC25 concentration of H2SO4 relative to wt PMID:32670247
- TPS1 (alpha,alpha-trehalose-phosphate synthase (UDP-forming) TPS1): null, systematic mutation set, increased sensitivity to the IC25 concentration of H2SO4 relative to wt PMID:32670247
- PDR18 (ATP-binding cassette multidrug transporter PDR18): null, systematic mutation set, increased sensitivity to the lowest observed adverse effect level (LOAEL) of H2SO4 relative to wt PMID:32670247
- LCB5 (sphinganine kinase LCB5): null, systematic mutation set, increased sensitivity to the lowest observed adverse effect level (LOAEL) of H2SO4 relative to wt PMID:32670247
- FAP1 (Fap1p): null, systematic mutation set, increased sensitivity to the IC25 concentration of H2SO4 relative to wt PMID:32670247
- VMA2 (H(+)-transporting V1 sector ATPase subunit B): null, systematic mutation set, increased sensitivity to the lowest observed adverse effect level (LOAEL) of H2SO4 relative to wt PMID:32670247
- VMA21 (Vma21p): null, systematic mutation set, increased sensitivity to the IC25 concentration of H2SO4 relative to wt PMID:32670247
- BUR2 (Bur2p): null, systematic mutation set, increased sensitivity to the IC25 concentration of H2SO4 relative to wt PMID:32670247
- CYC8 (transcription regulator CYC8): null, systematic mutation set, increased sensitivity to the lowest observed adverse effect level (LOAEL) of H2SO4 relative to wt PMID:32670247
- VMA6 (H(+)-transporting V0 sector ATPase subunit d): null, systematic mutation set, increased sensitivity to the lowest observed adverse effect level (LOAEL) of H2SO4 relative to wt PMID:32670247
- PCP1 (rhomboid protease PCP1): null, systematic mutation set, increased sensitivity to the lowest observed adverse effect level (LOAEL) of H2SO4 relative to wt PMID:32670247
- VPS34 (phosphatidylinositol 3-kinase VPS34): null, systematic mutation set, increased sensitivity to the lowest observed adverse effect level (LOAEL) of H2SO4 relative to wt PMID:32670247
- TSC3 (Tsc3p): null, systematic mutation set, increased sensitivity to the lowest observed adverse effect level (LOAEL) of H2SO4 relative to wt PMID:32670247
- YOR331C: null, systematic mutation set, increased sensitivity to the IC25 concentration of H2SO4 relative to wt PMID:32670247
- VMA11 (H(+)-transporting V0 sector ATPase subunit c'): null, classical genetics, very sensitive to strong acids with a 35-fold lower IC50 to H2SO4 than wt PMID:32670247; null, systematic mutation set, increased sensitivity to the lowest observed adverse effect level (LOAEL) of H2SO4 relative to wt PMID:32670247
- YPR099C (uncharacterized protein): null, systematic mutation set, increased sensitivity to the lowest observed adverse effect level (LOAEL) of H2SO4 relative to wt PMID:32670247
- TFB5 (TFIIH complex subunit TFB5): null, systematic mutation set, increased sensitivity to the lowest observed adverse effect level (LOAEL) of H2SO4 relative to wt PMID:32670247
- VMA9 (H(+)-transporting V0 sector ATPase subunit e): null, systematic mutation set, increased sensitivity to the IC25 concentration of H2SO4 relative to wt PMID:32670247
- PEP12 (SNAP receptor PEP12): null, systematic mutation set, increased sensitivity to the lowest observed adverse effect level (LOAEL) of H2SO4 relative to wt PMID:32670247
- TPO2 (spermine transporter): null, systematic mutation set, increased sensitivity to the IC25 concentration of H2SO4 relative to wt PMID:32670247
- VMA16 (H(+)-transporting V0 sector ATPase subunit c''): null, systematic mutation set, increased sensitivity to the lowest observed adverse effect level (LOAEL) of H2SO4 relative to wt PMID:32670247
- ATG4 (cysteine protease ATG4): null, systematic mutation set, increased sensitivity to the lowest observed adverse effect level (LOAEL) of H2SO4 relative to wt PMID:32670247
- MRPL16 (mitochondrial 54S ribosomal protein uL16m MRPL16): null, systematic mutation set, increased sensitivity to the lowest observed adverse effect level (LOAEL) of H2SO4 relative to wt PMID:32670247
- CAX4 (dolichyldiphosphatase): null, systematic mutation set, increased sensitivity to the IC25 concentration of H2SO4 relative to wt PMID:32670247
- RHO4 (Rho family GTPase RHO4): null, systematic mutation set, increased sensitivity to the lowest observed adverse effect level (LOAEL) of H2SO4 relative to wt PMID:32670247
- VMA5 (H(+)-transporting V1 sector ATPase subunit C): null, systematic mutation set, increased sensitivity to the IC25 concentration of H2SO4 relative to wt PMID:32670247
- PET100 (Pet100p): null, systematic mutation set, increased sensitivity to the lowest observed adverse effect level (LOAEL) of H2SO4 relative to wt PMID:32670247
- MSR1 (arginine--tRNA ligase MSR1): null, systematic mutation set, increased sensitivity to the IC25 concentration of H2SO4 relative to wt PMID:32670247
- DCS1 (5'-(N(7)-methyl 5'-triphosphoguanosine)-(mRNA) diphosphatase): null, systematic mutation set, increased sensitivity to the lowest observed adverse effect level (LOAEL) of H2SO4 relative to wt PMID:32670247
- CSG2 (mannosylinositol phosphorylceramide synthase regulatory subunit): null, systematic mutation set, increased sensitivity to the IC25 concentration of H2SO4 relative to wt PMID:32670247
- QRI5 (mitochondrial 37S ribosomal protein mS38 QRI5): null, systematic mutation set, increased sensitivity to the IC25 concentration of H2SO4 relative to wt PMID:32670247
- SHE4 (She4p): null, systematic mutation set, increased sensitivity to the lowest observed adverse effect level (LOAEL) of H2SO4 relative to wt PMID:32670247
- RIP1 (ubiquinol--cytochrome-c reductase catalytic subunit RIP1): null, systematic mutation set, increased sensitivity to the IC25 concentration of H2SO4 relative to wt PMID:32670247
- MOH1 (Moh1p): null, classical genetics, reduced survival in the presence of H2SO4, a strong acid PMID:42404825
- SLM3 (tRNA-5-taurinomethyluridine 2-sulfurtransferase): null, systematic mutation set, increased sensitivity to the IC25 concentration of H2SO4 relative to wt PMID:32670247
- CCR4 (CCR4-NOT core exoribonuclease subunit CCR4): null, systematic mutation set, increased sensitivity to the lowest observed adverse effect level (LOAEL) of H2SO4 relative to wt PMID:32670247
- VPS3 (CORVET complex subunit VPS3): null, systematic mutation set, increased sensitivity to the lowest observed adverse effect level (LOAEL) of H2SO4 relative to wt PMID:32670247
- CHO1 (CDP-diacylglycerol-serine O-phosphatidyltransferase): null, systematic mutation set, increased sensitivity to the lowest observed adverse effect level (LOAEL) of H2SO4 relative to wt PMID:32670247
- MEC3 (Mec3p): null, systematic mutation set, increased sensitivity to the lowest observed adverse effect level (LOAEL) of H2SO4 relative to wt PMID:32670247
- SED1 (Sed1p): null, systematic mutation set, increased sensitivity to the IC25 concentration of H2SO4 relative to wt PMID:32670247
- ANP1 (Anp1p): null, systematic mutation set, increased sensitivity to the lowest observed adverse effect level (LOAEL) of H2SO4 relative to wt PMID:32670247

Parent terms: is a resistance to chemicals: decreased
